Organism: Homo sapiens
Source: MSigDB 2026.2.Hs, Human Phenotype Ontology

Members (8):
- AMER1 (APC membrane recruitment protein 1)
- DNMT3B (DNA methyltransferase 3 beta)
- DUX4 (double homeobox 4)
- DUX4L1 (double homeobox 4 like 1 (pseudogene))
- FRG1 (FSHD region gene 1)
- HOXD13 (homeobox D13)
- PCNT (pericentrin)
- SMCHD1 (structural maintenance of chromosomes flexible hinge domain containing 1)

Set: HP_STRAIGHT_CLAVICLE
Straight clavicle. An abnormally straight configuration of the clavicle, a tubular bone which normally is doubly curved . [https://orcid.org/0000-0002-0736-9199]
Exact source: HP:0006587
